Therapeutic Target Database, clinical trial target

Drugs by highest clinical status
Phase 1: L-778123 (modulator)
Terminated: GGTI-298 (inhibitor); L-745631 (inhibitor)
Investigative: J-109,390 (inhibitor); L-269,289 (inhibitor); A-313326 (inhibitor); PD-83176 (inhibitor)

Function: Catalyzes the transfer of a geranyl-geranyl moiety from geranyl-geranyl pyrophosphate to a cysteine at the fourth position from the C-terminus of proteins having the C-terminal sequence Cys-aliphatic-aliphatic-X. Known substrates include RAC1, RAC2, RAP1A and RAP1B.
EC number: EC 2.5.1.59
Class: Alkyl aryl transferase
Synonyms: Type I protein geranyl-geranyltransferase subunit beta; Type I protein geranyl-geranyltransferase beta subunit of Saccharomyces cerevisiae; RAS proteins geranylgeranyltransferase beta subunit; PGGT; Geranylgeranyl transferase type-1 subunit beta; Geranylgeranyl transferase type I subunit beta; GGTase-I-beta of Saccharomyces cerevisiae; GGTase-I-beta; CDC43
Gene: PGGT1B
Target: Geranylgeranyl transferase I (GGTase-I)
